Organism: Drosophila melanogaster
Source: FlyBase phenotype annotations (phenotypic class, or the anatomical structure affected)

Genes whose perturbation gives this phenotype (1):
- numb (numb): numb<1> PMID:9428422

Phenotype: abdominal 7 dorsal adult muscle precursor cell
Any abdominal dorsal adult muscle precursor cell (FBbt:00003235) that is part of some abdominal segment 7 (FBbt:00000028).
Identifier: FBbt:00003242
Synonyms: dorsal adult muscle precursor cluster abdominal 7
Parent terms: is a abdominal dorsal adult muscle precursor cell; part of abdominal segment 7
